PCGF2 (Homo sapiens): relations recorded in MSigDB transcription factor motif sets

PCGF2 has its expression controlled by CUX1; EBF2; GTF2A1; GTF2A2; LEF1; SP1; VDR; ZIC2.